Confusion
Homo sapiens, Harmonizome dataset DisGeNET Gene-Phenotype Associations

Lack of clarity and coherence of thought, perception, understanding, or action. (Human Phenotype Ontology, HP_0001289)

Link: https://www.disgenet.org/browser/0/1/0/C0009676
Set type: phenotype
Association: gene-phenotype associations curated from genetic association studies
Measurement: genetic association by data aggregation from genome-wide association and other genetic association studies

Genes (74):
TRPV4, SPG11, AMN, NOTCH3, TNFRSF8, ERCC4, TREM2, HLA-B, NUCB2, CUBN, ATP13A2, HLA-DQB1, CSF2, PSEN2, APP, CDK13, MEFV, GNAS, USP7, ATP1A2, CHRNA2, EPM2A, CPA6, ADAMTS13, POLR3A,
KLRC4, CAMKMT, STAT4, SLC22A5, ABCA7, NAGS, ERCC5, CCR1, PPOX, CALM2, TBK1, CRP, UBAC2, NBEAL1, CALM3, HADH, CACNA1A, ALK, IL12A, SORL1, TBP, SLC19A3, PRKD1, ERAP1, SLC2A1,
BRCA2, IL10, PGF, PRNP, TLR4, APOH, ERCC2, SLC25A15, TLR3, CPOX, PRDM8, ERCC3, FAS, PSEN1, TP53BP1, SLC25A13, C4A, IL23R, NHLRC1, TOMM40, CALM1, ACTB, LAMC2, KRIT1
